# PSAT deficiency

Organism: Mus musculus
Source: Alliance of Genome Resources disease annotations
Evidence codes: IEA electronic annotation

A serine deficiency that has material basis in deficiency of phosphoserine aminotransferase and is characterized by low concentartions of serine and flycine in plasma and cerebrospinal fluid.

Associated genes (1):
- Psat1 (phosphoserine aminotransferase 1): implicated via orthology, IEA based on PSAT1 (Hsa), SER1 (Sce)

Identifier: DOID:0050723
Synonyms: phosphoserine aminotransferase deficiency; PSATD
Parent terms: is a serine deficiency; is a microcephaly; is a visual epilepsy; is a Psychomotor Disorders
